Organism: Danio rerio
Source: Gene Ontology annotations
Aspect: biological process
Evidence codes: IBA biological aspect of ancestor

Genes annotated directly (1):
- ssbp1 (single-stranded DNA binding protein 1): involved in, IBA

GO term: positive regulation of mitochondrial DNA replication
Any process that increases the rate, frequency or extent of the process in which new strands of DNA are synthesized in the mitochondrion.
Identifier: GO:0090297
Parent terms: is a regulation of mitochondrial DNA replication; is a positive regulation of mitochondrial DNA metabolic process; is a positive regulation of DNA-templated DNA replication
Regulates: positively regulates mitochondrial DNA replication
